Organism: Homo sapiens
Source: Rat Genome Database disease ontology annotations
Evidence codes: EXP inferred from experiment; ISO sequence orthology

Genes annotated directly (25):
- CCAR2 (cell cycle and apoptosis regulator 2): EXP from CTD PMID:24252177
- NF1 (neurofibromin 1): ISO PMID:8847098
- FCGR2A (Fc gamma receptor IIa): ISO PMID:1533683
- UBE4B (ubiquitination factor E4B): EXP from CTD PMID:27822499
- RXRA (retinoid X receptor alpha): ISO PMID:16782282
- SIRT1 (sirtuin 1): EXP from CTD PMID:24252177
- TGFB2 (transforming growth factor beta 2): ISO PMID:14997937
- PGF (placental growth factor): ISO PMID:21264946
- NPY1R (neuropeptide Y receptor Y1): ISO PMID:10320723
- IL18 (interleukin 18): ISO PMID:11494369
- TLR4 (toll like receptor 4): ISO PMID:18003835
- NEFH (neurofilament heavy chain): ISO PMID:10646539
- MAG (myelin associated glycoprotein): ISO PMID:12730963
- PLA2G4A (phospholipase A2 group IVA): ISO PMID:14664823; ISO PMID:18718965
- NMNAT1 (nicotinamide nucleotide adenylyltransferase 1): EXP from CTD PMID:27822499
- TLR2 (toll like receptor 2): ISO PMID:18003835
- SRSF3 (serine and arginine rich splicing factor 3): ISO PMID:8568916
- TIMP2 (TIMP metallopeptidase inhibitor 2): ISO PMID:16683235
- PLA2G6 (phospholipase A2 group VI): ISO PMID:18718965
- TGFB1 (transforming growth factor beta 1): ISO PMID:14997937
- NEFL (neurofilament light chain): ISO PMID:10646539
- ERBB2 (erb-b2 receptor tyrosine kinase 2): ISO PMID:9030624
- TIMP3 (TIMP metallopeptidase inhibitor 3): ISO PMID:16683235
- NEFM (neurofilament medium chain): ISO PMID:10646539
- ERBB3 (erb-b2 receptor tyrosine kinase 3): ISO PMID:9030624

Disease: Wallerian Degeneration
Degeneration of distal aspects of a nerve axon following injury to the cell body or proximal portion of the axon. The process is characterized by fragmentation of the axon and its MYELIN SHEATH.
Identifier: DOID:9002498
Parent terms: is a Nerve Degeneration
